Organism: Homo sapiens
Source: Enrichr library Orphanet Augmented 2021
Set type: genes associated with a disease
Resource: http://www.orphadata.org/

Genes (101):
- SH2D4A (SH2 domain containing 4A)
- DOCK1 (dedicator of cytokinesis 1)
- SDC1 (syndecan 1)
- SNX7 (sorting nexin 7)
- CEP170B (centrosomal protein 170B)
- ADCY6 (adenylate cyclase 6)
- BDKRB2 (bradykinin receptor B2)
- PERP (p53 apoptosis effector related to PMP22)
- NOTCH3 (notch receptor 3)
- SH3D19 (SH3 domain containing 19)
- NHSL3 (NHS like 3)
- DDR1 (discoidin domain receptor tyrosine kinase 1)
- SH3BP4 (SH3 domain binding protein 4)
- TEAD1 (TEA domain transcription factor 1)
- TOM1L1 (target of myb1 like 1 membrane trafficking protein)
- LAMB2 (laminin subunit beta 2)
- OSMR (oncostatin M receptor)
- ANTXR1 (ANTXR cell adhesion molecule 1)
- SDC4 (syndecan 4)
- AHNAK2 (AHNAK nucleoprotein 2)
- LAMB1 (laminin subunit beta 1)
- ITGB5 (integrin subunit beta 5)
- GNG12 (G protein subunit gamma 12)
- CCN1 (cellular communication network factor 1)
- PTPRF (protein tyrosine phosphatase receptor type F)
- SCARA3 (scavenger receptor class A member 3)
- TJP1 (tight junction protein 1)
- CHST3 (carbohydrate sulfotransferase 3)
- ERBB2 (erb-b2 receptor tyrosine kinase 2)
- RND3 (Rho family GTPase 3)
- CCND1 (cyclin D1)
- EPHA2 (EPH receptor A2)
- DLG5 (discs large MAGUK scaffold protein 5)
- EPB41L4B (erythrocyte membrane protein band 4.1 like 4B)
- BTC (betacellulin)
- LURAP1L (leucine rich adaptor protein 1 like)
- SLC44A3 (solute carrier family 44 member 3)
- AMOTL2 (angiomotin like 2)
- GPR39 (G protein-coupled receptor 39)
- PTGFRN (prostaglandin F2 receptor inhibitor)
- SOX9 (SRY-box transcription factor 9)
- CD276 (CD276 molecule)
- PALLD (palladin, cytoskeletal associated protein)
- YAP1 (Yes1 associated transcriptional regulator)
- TMEM54 (transmembrane protein 54)
- FAT1 (FAT atypical cadherin 1)
- SEMA3F (semaphorin 3F)
- BCAR1 (BCAR1 scaffold protein, Cas family member)
- ITGA3 (integrin subunit alpha 3)
- FAM114A1 (family with sequence similarity 114 member A1)
- SHROOM3 (shroom family member 3)
- FBLIM1 (filamin binding LIM protein 1)
- KRT19 (keratin 19)
- DSTN (destrin, actin depolymerizing factor)
- CTTN (cortactin)
- TSKU (tsukushi, small leucine rich proteoglycan)
- THSD4 (thrombospondin type 1 domain containing 4)
- NR2F2 (nuclear receptor subfamily 2 group F member 2)
- TEAD3 (TEA domain transcription factor 3)
- COL12A1 (collagen type XII alpha 1 chain)
- PARVA (parvin alpha)
- DDAH1 (dimethylarginine dimethylaminohydrolase 1)
- ENAH (ENAH actin regulator)
- LAMC2 (laminin subunit gamma 2)
- STC1 (stanniocalcin 1)
- CTNND1 (catenin delta 1)
- COL1A1 (collagen type I alpha 1 chain)
- PKP3 (plakophilin 3)
- EGFR (epidermal growth factor receptor)
- SERTAD4 (SERTA domain containing 4)
- KIAA1217 (KIAA1217)
- P4HA2 (prolyl 4-hydroxylase subunit alpha 2)
- TPBG (trophoblast glycoprotein)
- ERRFI1 (ERBB receptor feedback inhibitor 1)
- PTPN21 (protein tyrosine phosphatase non-receptor type 21)
- LRIG3 (leucine rich repeats and immunoglobulin like domains 3)
- RAI14 (retinoic acid induced 14)
- RHBDF1 (rhomboid 5 homolog 1)
- NCKAP1 (NCK associated protein 1)
- LRP11 (LDL receptor related protein 11)
- FERMT1 (FERM domain containing kindlin 1)
- MYO1B (myosin IB)
- FKBP9 (FKBP prolyl isomerase 9)
- PPIC (peptidylprolyl isomerase C)
- CA12 (carbonic anhydrase 12)
- TSPAN6 (tetraspanin 6)
- ARSJ (arylsulfatase family member J)
- EFEMP1 (EGF-like fibulin extracellular matrix protein 1)
- KITLG (KIT ligand)
- GNA11 (G protein subunit alpha 11)
- S100A16 (S100 calcium binding protein A16)
- EPB41L1 (erythrocyte membrane protein band 4.1 like 1)
- SNAI2 (snail family transcriptional repressor 2)
- DSP (desmoplakin)
- SEMA3C (semaphorin 3C)
- EPS8 (EGFR pathway substrate 8, signaling adaptor)
- RAET1G (retinoic acid early transcript 1G)
- ITGA2 (integrin subunit alpha 2)
- LAMA3 (laminin subunit alpha 3)
- PLOD2 (procollagen-lysine,2-oxoglutarate 5-dioxygenase 2)
- GPX8 (glutathione peroxidase 8 (putative))

Set: Isolated hyperchlorhidrosis ORPHA:542657
